# mitochondrial fission

Organism: Candidozyma auris
Source: Gene Ontology annotations
Aspect: biological process
Evidence codes: IEA electronic annotation

The division of a mitochondrion within a cell to form two or more separate mitochondrial compartments.

Genes annotated directly (1):
- B9J08_002633: acts upstream of or within, IEA

Further genes annotated to more specific terms (1):
B9J08_002414

Identifier: GO:0000266
Synonyms: mitochondrial division
Parent terms: is a mitochondrion organization; is a organelle fission
Child terms with annotated genes: mitochondrial membrane fission (1)
